negative regulation of endocardial cushion cell differentiation
Homo sapiens, Gene Ontology annotations

Any process that stops, prevents, or reduces the frequency, rate or extent of endocardial cushion cell differentiation.

Identifier: GO:0120076
Parent terms: is a regulation of endocardial cushion cell differentiation; is a negative regulation of cardiocyte differentiation
Regulates: negatively regulates endocardial cushion cell differentiation
Aspect: biological process
Evidence codes: ISS sequence or structural similarity

Complexes and other annotated entities (1):
- microRNA miR-23: involved in, ISS
